Organism: Danio rerio
Source: FishEnrichr library GO Molecular Function 2018
Set type: genes annotated to a Gene Ontology molecular function

Genes (45):
plrdgb, cdc50ab, mfsd2ab, plekha3, cdc50aa, si:dkey-62k3, prelid1b, atp8b1, atp8b2, atp10d, atp8b4, cert1a, plekha8, si:ch211-71m22, si:dkey-211e20, mfsd2aa, gltpb, pitpnb, si:ch73-269m23, atp9b, LOC100536708, cdc50c, plscr3b, plscr3a, atp8b3,
atp8b5a, atp10b, tmem30b, atp11a, gltpd2b, atp11c, prelid1a, si:ch73-206p6, cptp, pitpnbl, prelid3a, pitpnc1b, prelid3b, cert1b, atp10a, atp8a2, pitpnaa, pitpnab, atp8a1, pctp

Gene list: phospholipid transporter activity (GO:0005548)
